Human papillomavirus type 6 E7 (gene: E7)
Homo sapiens, Enrichr library Virus-Host PPI P-HIPSTer 2020

Set type: human proteins that interact, or are predicted to interact, with a virus or viral protein
Resource: http://phipster.org/

Genes (24):
UBD, FN1, RBL2, ELAVL1, STAT1, ATM, EZR, RAD23B, ITGA4, SRC, RBL1, VARS1, SUMO2, DPPA5, RB1, GRB2, STAT3, SMAD3, SQSTM1, EGFR, UBC, PCBP2, ARHGEF4, BRCA1
